Organism: Homo sapiens
Source: Enrichr library DisGeNET
Set type: genes associated with a disease
Resource: https://www.disgenet.org

Genes (123):
PTDSS1, CLDN19, GTF2IRD1, TBL2, CYP19A1, PYCR1, PARPBP, MAN2B1, NOTCH2, GPC4, NOTCH3, INSR, NAA10, CBS, NALCN, ALDH18A1, IDS, TIMP2, NSD1, GNE, ATP7A, WDR35, TGFBR2, COL2A1, CLIP2,
ATP6V1E1, ROR2, STRA6, GLRA1, LIMK1, XRCC4, COL5A2, GTF2I, UBA1, EFEMP2, RFC2, DVL1, GNPTAB, BAZ1B, POLA1, P3H1, ASPNAT, NF1, SERPINH1, EZH2, DGCR6, DSE, TMEM70, MYH3, EED,
COL1A2, PIK3R1, MBTPS2, ABCD4, SMCHD1, TGFB2, ADAMTS2, CUL4B, SATB2, PORCN, LTBP4, WNT5A, PIEZO2, GALNS, PLD1, NIPBL, RPS27A, NEU1, FBN1, DGCR2, COL1A1, TGDS, GUSB, FGFR1, PLOD2,
GLB1, AMHR2, TBX1, ISL1, NFIA, GPHN, IRX5, HSPG2, MED12, IDUA, FBLN5, AP1S2, EFEMP1, PLOD1, SUZ12, PIGY, CHRNG, ADRB2, ARID1B, AMH, DGCR8, TP63, OFD1, ATP6V1A, SMAD3,
TGFB3, COL3A1, ESS2, RPS6KA3, AR, FGD1, ATP6V0A2, SPECC1L, SLC26A2, BMPER, SIN3A, SHPK, KIF7, SKI, C1R, UBC, WDR19, SLC2A10, GPC3, COL5A1, ELN, ARSB, TBX3

Gene set: Hernia, Inguinal
